positive regulation of spindle assembly (GO:1905832)
Mus musculus, miEAA, GO Annotations indirect mature

microRNAs (20):
- mmu-miR-466a-3p
- mmu-miR-3470b
- mmu-miR-376c-3p
- mmu-miR-466m-3p
- mmu-miR-5125
- mmu-miR-466d-3p
- mmu-miR-34b-3p
- mmu-miR-297b-3p
- mmu-miR-5135
- mmu-miR-466b-3p
- mmu-miR-3110-5p
- mmu-miR-3064-5p
- mmu-miR-466e-3p
- mmu-miR-3087-3p
- mmu-miR-466c-3p
- mmu-miR-1b-5p
- mmu-miR-467g
- mmu-miR-466o-3p
- mmu-miR-466p-3p
- mmu-miR-3085-3p
